Organism: Homo sapiens
Source: Harmonizome dataset CTD Gene-Chemical Interactions
Set type: chemical
Association: gene-chemical associations by manual literature curation
Measurement: association by literature curation

Genes (38):
- ALB (albumin)
- BAX (BCL2 associated X, apoptosis regulator)
- BCL2 (BCL2 apoptosis regulator)
- CASP1 (caspase 1)
- CASP3 (caspase 3)
- CASP7 (caspase 7)
- CAT (catalase)
- CCL11 (C-C motif chemokine ligand 11)
- CCL2 (C-C motif chemokine ligand 2)
- CCL3 (C-C motif chemokine ligand 3)
- CCL4 (C-C motif chemokine ligand 4)
- CCL5 (C-C motif chemokine ligand 5)
- CSF1R (colony stimulating factor 1 receptor)
- CSF2 (colony stimulating factor 2)
- CXCL8 (C-X-C motif chemokine ligand 8)
- CYP2E1 (cytochrome P450 family 2 subfamily E member 1)
- DHRS7 (dehydrogenase/reductase 7)
- GCLM (glutamate-cysteine ligase modifier subunit)
- GSS (glutathione synthetase)
- H2AX (H2A.X variant histone)
- HMOX1 (heme oxygenase 1)
- IFNG (interferon gamma)
- IL10 (interleukin 10)
- IL6 (interleukin 6)
- KDR (kinase insert domain receptor)
- MAPK1 (mitogen-activated protein kinase 1)
- MAPK3 (mitogen-activated protein kinase 3)
- MAPT (microtubule associated protein tau)
- MYB (MYB proto-oncogene, transcription factor)
- NFE2L2 (NFE2 like bZIP transcription factor 2)
- NOX1 (NADPH oxidase 1)
- NQO1 (NAD(P)H quinone dehydrogenase 1)
- PKM (pyruvate kinase M1/2)
- SOD1 (superoxide dismutase 1)
- SOD2 (superoxide dismutase 2)
- TNF (tumor necrosis factor)
- TOP2A (DNA topoisomerase II alpha)
- TP53 (tumor protein p53)

Gene set: benzoquinone
Link: http://ctdbase.org/detail.go?type=chem&acc=C004532
